Gene set: RPN9
Species: Saccharomyces cerevisiae
Database: YeastEnrichr library PPI Hubs BioGRID 2018
Set type: interaction partners of the named gene

Genes (65):
- SSB2 (Hsp70 family ATPase SSB2)
- DED81 (asparagine--tRNA ligase DED81)
- BFR1 (Bfr1p)
- RPT3 (proteasome regulatory particle base subunit RPT3)
- MLP2 (Mlp2p)
- PRE6 (proteasome core particle subunit alpha 4)
- RPN8 (proteasome regulatory particle lid subunit RPN8)
- RAD23 (Rad23p)
- NFI1 (SUMO ligase NFI1)
- ULP1 (SUMO protease ULP1)
- ECM29 (Ecm29p)
- SUI1 (translation initiation factor eIF1)
- RPN12 (proteasome regulatory particle lid subunit RPN12)
- PRE1 (proteasome core particle subunit beta 4)
- SAC3 (Sac3p)
- EST1 (Est1p)
- DHH1 (DExD/H-box ATP-dependent RNA helicase DHH1)
- SPT15 (TATA-binding protein)
- RPN10 (proteasome regulatory particle base subunit RPN10)
- YGR067C (uncharacterized protein)
- RNR3 (ribonucleotide-diphosphate reductase subunit RNR3)
- NAB2 (mRNA-binding protein NAB2)
- TUB3 (alpha-tubulin TUB3)
- TAT1 (amino acid transporter TAT1)
- UBC9 (E2 SUMO-conjugating protein UBC9)
- ESC1 (Esc1p)
- NPT1 (nicotinate phosphoribosyltransferase)
- RPN3 (proteasome regulatory particle lid subunit RPN3)
- NAS6 (Nas6p)
- UBC
- HSP104 (chaperone ATPase HSP104)
- MMS22 (Mms22p)
- SEC18 (AAA family ATPase SEC18)
- ARO1 (pentafunctional protein ARO1p)
- RPT1 (proteasome regulatory particle base subunit RPT1)
- DSK2 (ubiquitin domain-containing protein DSK2)
- HSM3 (Hsm3p)
- VAC14 (Vac14p)
- DOA1 (Doa1p)
- INO80 (chromatin-remodeling ATPase INO80)
- RPT2 (proteasome regulatory particle base subunit RPT2)
- RPN5 (proteasome regulatory particle lid subunit RPN5)
- RPT5 (proteasome regulatory particle base subunit RPT5)
- RPN1 (proteasome regulatory particle base subunit RPN1)
- PRE5 (proteasome core particle subunit alpha 6)
- RPN13 (proteasome regulatory particle lid subunit RPN13)
- KAP122 (Kap122p)
- RPT4 (proteasome regulatory particle base subunit RPT4)
- RPN2 (proteasome regulatory particle base subunit RPN2)
- RPN7 (proteasome regulatory particle lid subunit RPN7)
- UBP6 (ubiquitin-specific protease UBP6)
- RCK2 (serine/threonine protein kinase RCK2)
- HOG1 (mitogen-activated protein kinase HOG1)
- DDI1 (Ddi1p)
- TIP41 (Tip41p)
- RPN14 (Rpn14p)
- MCM6 (MCM DNA helicase complex subunit MCM6)
- SEM1 (proteasome regulatory particle lid subunit SEM1)
- SPG5 (Spg5p)
- RVB1 (RuvB family ATP-dependent DNA helicase pontin)
- RPN6 (proteasome regulatory particle lid subunit RPN6)
- MAE1 (malate dehydrogenase (oxaloacetate-decarboxylating))
- RPN11 (proteasome regulatory particle lid subunit RPN11)
- RPT6 (proteasome regulatory particle base subunit RPT6)
- RRS1 (ribosome biogenesis protein RRS1)
